Organism: Danio rerio
Source: Gene Ontology annotations
Aspect: biological process
Evidence codes: IEA electronic annotation

Genes annotated directly (1):
- slc35e3 (solute carrier family 35 member E3): involved in, IEA

Further genes annotated to more specific terms (108):
stard7, slc25a25b, si:dkey-251i10.1, slc44a4, mfsd2aa, atp11a, atp10a, slc35a2, calhm5.1, apoeb, vmp1, slc25a23b, slc17a9a, si:ch211-71m22.5, gltpd2b, atp10b, slc25a17l, atp8b3, gltpa, slc35b4, calhm3, atp11b, si:dkeyp-122a9.2, atp8a2, atp8b5a,
apoa1a, plekha8, slc35a4, slc25a33, slc25a35, shoc2, pitpnab, pitpnb, mfsd2b, abca1b, zgc:162608, slc25a25a, pitpnc1b, si:dkey-62k3.6, pitpnm3, atp8b5b, si:ch211-71m22.3, atp8a1, cptp, apoa1b, atp8b2, slc66a2, ano9b, slc25a36b, lrrc8ab,
slc37a2, plrdgb, ano5a, prelid3a, ano6, atp8b4, ano5b, slc25a24, si:zfos-323e3.4, slc25a17, atp9a, ano7, atg9b, osbpl10a, xkr6a, vps13c, si:ch211-71m22.1, slc35b1, xkr6b, osbpl10b, serinc5, si:ch73-170d6.4, atp9b, lrrc8c, ano11,
atp10d, atp11c, slc35a3a, osbpl11, calhm2.2, xkr8.4, slc25a36a, abca1a, vps13a, pitpnm2, pitpnc1a, slc25a42, si:ch73-206p6.1, tnfaip8l3, abca7, mfsd2ab, tmem41b, slc35d1b, triap1, clptm1l, calhm1b, xkr8.1, atp8b1, slc25a51b, slc35a5,
cdc50aa, gltpd2a, plscr3a, slc35c1, cert1a, slc37a4b, xkr8.2, osbpl5

GO term: organophosphate ester transport
The directed movement of organophosphate esters into, out of or within a cell, or between cells, by means of some agent such as a transporter or pore. Organophosphate esters are small organic molecules containing phosphate ester bonds.
Identifier: GO:0015748
Parent terms: is a transport
Child terms with annotated genes: nucleotide transport (22); hexose phosphate transport (2); phosphoenolpyruvate transport (1); nucleotide-sugar transmembrane transport (8); coenzyme A transport (3); phospholipid transport (74); thiamine pyrophosphate transmembrane transport (1)
